Organism: Homo sapiens
Source: DoRothEA, low-confidence levels D and E
Confidence scale: A (highest, curated) to E (lowest, predicted from motifs or co-expression)

Confidence E, positive mode of regulation (85):
- ANKRD49 (ankyrin repeat domain 49)
- C18orf21
- CBLL1 (Cbl proto-oncogene like 1)
- CCDC174 (coiled-coil domain containing 174)
- CCDC59 (coiled-coil domain containing 59)
- CDKN2AIP (CDKN2A interacting protein)
- CIRSR (corepressor of RBPJ and splicing regulator)
- CLK4 (CDC like kinase 4)
- DIDO1 (death inducer-obliterator 1)
- EZH1 (enhancer of zeste 1 polycomb repressive complex 2 subunit)
- FSAF1 (40S small subunit processome assembly factor 1)
- GGNBP2 (gametogenetin binding protein 2)
- HARS2 (histidyl-tRNA synthetase 2, mitochondrial)
- HELQ (helicase, POLQ like)
- MBD4 (methyl-CpG binding domain 4, DNA glycosylase)
- MED17 (mediator complex subunit 17)
- METTL14 (methyltransferase 14, N6-adenosine-methyltransferase non-catalytic subunit)
- MSL2 (MSL complex subunit 2)
- NKAPD1 (NKAP domain containing 1)
- NPAT (nuclear protein, coactivator of histone transcription)
- PAPOLG (poly(A) polymerase gamma)
- PCBP2 (poly(rC) binding protein 2)
- RBM22 (RNA binding motif protein 22)
- RESF1 (retroelement silencing factor 1)
- RFWD3 (ring finger and WD repeat domain 3)
- RMP64 (ribonuclease MRP subunit p64)
- RSBN1 (round spermatid basic protein 1)
- RSBN1L (round spermatid basic protein 1 like)
- SNAP23 (synaptosome associated protein 23)
- TDP2 (tyrosyl-DNA phosphodiesterase 2)
- TRIM13 (tripartite motif containing 13)
- TRIM4 (tripartite motif containing 4)
- USPL1 (ubiquitin specific peptidase like 1)
- WDR19 (WD repeat domain 19)
- ZBTB6 (zinc finger and BTB domain containing 6)
- ZCCHC8 (zinc finger CCHC-type containing 8)
- ZFAND1 (zinc finger AN1-type containing 1)
- ZFP37 (ZFP37 zinc finger protein)
- ZNF12 (zinc finger protein 12)
- ZNF134 (zinc finger protein 134)
- ZNF14 (zinc finger protein 14)
- ZNF155 (zinc finger protein 155)
- ZNF17 (zinc finger protein 17)
- ZNF175 (zinc finger protein 175)
- ZNF181 (zinc finger protein 181)
- ZNF197 (zinc finger protein 197)
- ZNF200 (zinc finger protein 200)
- ZNF22 (zinc finger protein 22)
- ZNF221 (zinc finger protein 221)
- ZNF222 (zinc finger protein 222)
- ZNF225 (zinc finger protein 225)
- ZNF227 (zinc finger protein 227)
- ZNF234 (zinc finger protein 234)
- ZNF24 (zinc finger protein 24)
- ZNF256 (zinc finger protein 256)
- ZNF260 (zinc finger protein 260)
- ZNF263 (zinc finger protein 263)
- ZNF274 (zinc finger protein 274)
- ZNF286A (zinc finger protein 286A)
- ZNF317 (zinc finger protein 317)
- ZNF343 (zinc finger protein 343)
- ZNF350 (zinc finger protein 350)
- ZNF354A (zinc finger protein 354A)
- ZNF397 (zinc finger protein 397)
- ZNF416 (zinc finger protein 416)
- ZNF419 (zinc finger protein 419)
- ZNF510 (zinc finger protein 510)
- ZNF549 (zinc finger protein 549)
- ZNF550 (zinc finger protein 550)
- ZNF558 (zinc finger protein 558)
- ZNF57 (zinc finger protein 57)
- ZNF570 (zinc finger protein 570)
- ZNF597 (zinc finger protein 597)
- ZNF614 (zinc finger protein 614)
- ZNF615 (zinc finger protein 615)
- ZNF616 (zinc finger protein 616)
- ZNF766 (zinc finger protein 766)
- ZNF773 (zinc finger protein 773)
- ZNF776 (zinc finger protein 776)
- ZNF791 (zinc finger protein 791)
- ZNF813 (zinc finger protein 813)
- ZNF829 (zinc finger protein 829)
- ZNF830 (zinc finger protein 830)
- ZSCAN12 (zinc finger and SCAN domain containing 12)
- ZSCAN29 (zinc finger and SCAN domain containing 29)

Transcription factor: ZNF230 (zinc finger protein 230)
